Gene set: Q9UPU9 interaction RNAs from RNAct
Species: Homo sapiens
Database: Enrichr library Enrichr Users Contributed Lists 2020
Set type: gene lists contributed by users
Resource: https://maayanlab.cloud/Enrichr

Genes (694):
BMP7, FZD2, TPI1, CRIP1, PELI3, SFRP5, AGTRAP, FGF18, DNAJC21, SENP3, NR6A1, SLC52A1, STUB1, ATRAID, MTMR1, SP5, GPR150, MZT2A, EXOC3, ECI1, FEV, PKM, SLC35A1, LIMCH1, SLC25A10,
TTBK2, MSX2, TMEM200C, ACSS1, CDKN2D, EMID1, GNB5, DPF1, SERPING1, PLPP2, MXD3, FAM107B, TNFRSF25, NELFB, TMEM158, BIN1, PICK1, BCL7B, FAM220BP, PTF1A, RASGEF1C, TMEM268, NT5DC2, CISD3, CTBP1,
FKBP1A, PRELID2, IRX1, RCC1L, LRRC10B, BMP8A, FHL2, AVEN, OLFM2, RASSF7, NXPH4, SP8, SECTM1, ALG2, SIAH1, PWWP2B, TMEM266, NPTXR, WSB2, CERS1, EFNA3, FKBP1C, FAM89A, DAZAP1, BRF1,
CACNG6, KCNK3, PLSCR3, F8A3, FOXA3, HOXD13, CD151, PCSK6, RASSF8, PIK3R2, RCOR3, LRRC61, PRKAR1B, LRRC75B, DHRS13, ARHGEF7, ENKD1, AKR1E2, NADK2, SAMD1, CTSA, UBP1, TPRG1L, HAUS7, BTBD6,
PPP1R14C, CFAP99, KANSL2, PXDC1, SETBP1, HMGB1, POU2F2, KCNJ4, MFSD12, DUSP15, BBC3, IHH, ILK, AFG2B, COMMD7, DTNBP1, HSF1, MARCKSL1, SMARCD3, SIGMAR1, CHML, ECHS1, ATP6V1E2, ADGRB2, FADD,
ANKRD60, ZFAND2B, DENR, UBE2M, DEDD, SHC2, MKNK2, GRK6, EBF4, COL13A1, LDB1, DUSP14, CNIH2, KCNQ5, SLC35D2, HAND2, CACNG8, DLX2, NIT1, SLC12A2, MISP3, PPP1R1A, FAM78B, ALYREF, NFKBIA,
NECTIN3, TXNL4A, SEC61G, CCKBR, CGREF1, ACAA1, NT5M, HAPLN2, ZNF692, TRADD, VSIG8, ZBTB10, RAB40C, BTBD19, RAB3IL1, TGIF1, PPP1CA, MAF, MBD2, TPGS1, ACTR3B, CDV3, POU3F3, FBRSL1, MKRN4P,
PHF10, TOMM40, CCNYL3, ARRDC1, TSPOAP1, PDXP, VPS37D, HRH3, GFRA4, TRIP10, TCF24, TMEM150A, SOX1, GUSB, NEUROG2, INPP5A, PHF23, ST6GALNAC6, AMZ2, ZIC2, SNTB1, FRAT2, LANCL3, UBAC1, LMNTD2,
GNAS, GRK2, SPG21, GATA4, KHSRP, FSD1L, KLC2, PLBD2, CCNG2, MAPKAPK2, JUND, FBLL1, MKRN1, HES6, TNFSF12, PLPPR3, TNFSF12-TNFSF13, HNRNPAB, E2F4, QDPR, AGAP3, HRAS, CSPG5, MSANTD2, GNPTAB,
ARHGAP22, F8A2, ANKS1B, FOXQ1, SNX24, MAPK13, LINC01089, PROC, ABHD12, SLC30A10, ZNF775, CCDC160, ATF4, NPDC1, DHFR, HMCES, SCCPDH, ADNP, RNF126, CHST14, RHOC, MZT2B, CCDC61, CBLN1, CYP26C1,
DLG3, MAFA, CBX4, ZFYVE21, CUEDC1, CDPF1, GXYLT1, TIGD3, TOP1MT, SLC25A28, HYAL2, FBXO2, GLRB, FOXD3, IL1R1, DEAF1, RDX, MVK, FEZ1, CATIP, GSTP1, MYLIP, FGFRL1, GSC2, GSX1,
FGF2, DDAH2, MRAP2, CCDC136, COMMD3, VEGFC, ZNF276, PHOX2A, DNAH9, FOXD1, NDEL1, NRARP, FSD1, AMN, SLC16A3, SERINC2, OXSR1, ZNF653, CCDC88C, SH3GL1, WHRN, KANSL1L, KLC1, PURG, AKAP17BP,
ANKS3, ITGA9, PDPK1, LY6K, CCM2, LTB4R2, NGB, SYNGR1, FEZ2, DBP, MTCP1, NOP53, CHPT1, EBAG9, ZFPM1, RPUSD1, ANKRD65, MSRB2, TPM2, LYPD6B, NAA11, SNTA1, SV2B, XKR6, FTCD,
SULT4A1, AGFG1, ARL8A, FADS3, CLEC3B, NPC2, CAPN10, LMTK3, CHSY1, OTUD5, BTBD7, LGALS3, RNF215, RASL10A, TLE6, SYT12, UBE2S, METRNL, CMAS, THAP11, HDGF, CDH23, DCBLD1, NRTN, TRAPPC10,
MEST, TRNP1, NKPD1, EBPL, TM6SF1, SHOX2, PSMG4, GTF3C4, CHST12, MIR762, DHFR2, MPND, SIRT3, TAF5L, POLR1D, MAPK12, SSBP4, CCZ1B, PCBD2, COQ2, RAN, GIPC1, TP53I13, BCAP31, ARMC10,
TRIOBP, TCFL5, TSPAN11, CAMKK1, HOXD8, BATF3, RAB12, IL17D, MORF4L1, MEN1, MAGI2, JAG2, GPI, OSBP, TMEM9, ADRA1D, RAD21, INAFM1, CUL4A, ACOT7, CRIP2, ITPKA, MEX3D, CFAP73, KCNK1,
RAPGEF1, GKAP1, HTR6, FBXL8, NOXA1, B4GALT7, WDSUB1, HAGHL, PLEKHF1, SHF, PDPK2P, GAL3ST1, SLC16A8, SPIRE1, DPP6, CAPNS1, PSMG1, ZNF768, F8A1, SSU72, ZBTB12, INO80B, DERA, CIB1, KCNF1,
KLHL35, TNIP2, ANAPC11, LMO2, DNPEP, PHF20L1, FOXA2, IL13RA1, CLK2, ZNF639, TMEM229A, BCL7C, ADRA2C, LDLRAD4, PGM5, VIPR2, CARM1, CHCHD4, MXI1, ANKRD13D, CCND3, EFNA1, CCNYL2, MNX1, CPTP,
CHMP4BP1, ZNF358, PPM1B, MYCLP1, RUNX2, TXNRD2, ANXA5, LFNG, THAP4, EI24, CERS2, FMR1, RPS2, DNMT3A, CYBA, NXPH3, IRAK1, SH3BP2, SCARA3, TCF15, RAMP2, PRR5, CYB5R3, FAAH, GNAI2,
PCYT2, EMX1, RNF130, PKDCC, ARPC5L, HOMER2, NMB, CMTM4, AKAP17A, FAM89B, STK25, UCK1, MSX1, MAPK3, NKAIN4, MAPK4, NRBF2, RUNDC3A, ZBTB7A, GGA1, CTDNEP1, TCEA2, FAM149A, PEA15, AKAP8L,
ADAP1, HOOK2, HDAC3, SHARPIN, TPTEP2-CSNK1E, ARTN, GLT8D1, ZNF513, ATRNL1, ABHD17A, FAH, BMP8B, LZTS2, ZNF787, TMEM80, LACTB, DRD4, NPB, VEGFA, KHDRBS3, TFEB, CCNYL1, ACTG1, JMJD8, ROM1,
CARS2, PLEKHG6, B4GALT2, FAAP20, KLF16, BAMBI, SCX, TWIST1, GLTP, HDHD5, TERF2, HECA, REXO4, RHBDD2, RAB43, MBOAT7, SLC15A4, NRG3, COPS6, FEZF2, UNCX, FBXO45, PPP3CC, OLFM1, RTN2,
POU3F1, HES7, DPY19L1, CREM, CCZ1, RNF19B, ABL1, PIP4K2B, MAZ, SATB1, ZNF219, MATK, FGF19, DYNLL1, MLST8, TNK2, TSPAN33, MSANTD3, CADPS, INPP4A, CSNK1E, EVC, GSR, DNAJB2, PTPA,
UBE2L6, MAP6D1, EPB41L4B, PPP2CB, ELK4, GALR3, RRAGC, IFNGR2, RFLNA, CIB2, ADAT3, MPST, RTN4R, EXOC3L4, RAB26, HMX1, MTCH1, SMDT1, RHEB, FLT1, NREP, CNNM2, MAPK1, DEXI, PABPN1,
RCAN1, PPP1CC, TBCC, GPR75, HTRA1, CACNG7, BCL3, FGF3, CDC16, SNX15, KIAA2013, CHMP4B, TANGO2, P2RY2, CD6, SSBP3, SH3GL3, ZDHHC23, WTAP, PCK2, EMC10, VWA1, SLC22A23, HOXB3, EFEMP2,
HDGFL1, NOG, FAM117A, GLRX5, EID2, SNTG2, YAP1, APLP1, RASSF5, SKOR2, GATA6, GSTZ1, CLPTM1L, RALY, GPS1, RNF150, TESK1, TUSC1, SLC52A2, MYPOP, THRA, ATPAF1, TUBB6, PACS2, ABHD17C,
NRGN, SAP30, UBE2J2, DDX42, NAPA, ZDHHC16, CPNE1, KCTD17, FOXG1, ESRRA, CIC, VRK2, SLC16A11, TSEN34, ANKRD53, RHOQ, SLC15A3, ST7, NRXN1, AUTS2, FOXE3, ANGPTL6, ABL2, PPP1R26, AGAP1,
MYCL, BARX1, CDH24, TXN, GALK1, FAM220A, PANK2, DACT2, TMEM64, AJAP1, SH3GLB2, NFYB, KLF3, AGPAT2, GABRA5, TMEM185A, TPRA1, SPTSSA, MXRA7
